Disease: primary ciliary dyskinesia 17
Species: Rattus norvegicus
Database: Rat Genome Database disease ontology annotations
Description: A primary ciliary dyskinesia that is characterized by autosomal recessive inheritance with inner and outer dynein arm defect, early infantile onset of respiratory distress, and variable occurence of laterality defects and has material basis in homozygous mutation in the CCDC103 gene on chromosome 17q21.
Identifier: DOID:0110621
Synonyms: CILD17; primary ciliary dyskinesia 17, with or without situs inversus
Parent terms: is a primary ciliary dyskinesia
Evidence codes: ISO sequence orthology

Genes annotated directly (1):
- Dnaaf19 (dynein axonemal assembly factor 19): ISO from OMIM; ISO from ClinVar PMID:24033266
